microRNA set: cellular response to light stimulus
Species: Mus musculus
Database: miEAA, miRPathDB GO Biological process mature

microRNAs (11):
mmu-miR-34b-3p, mmu-miR-1191b-3p, mmu-miR-206-3p, mmu-miR-1a-3p, mmu-miR-301a-3p, mmu-miR-1224-5p, mmu-miR-130b-3p, mmu-miR-7650-3p, mmu-miR-222-3p, mmu-miR-130a-3p, mmu-miR-3079-5p
